Organism: Mus musculus
Source: miEAA, GO Annotations mature

microRNAs (3):
mmu-miR-487b-3p, mmu-miR-200b-3p, mmu-miR-155-5p

microRNA set: negative regulation of interleukin-13 production (GO:0032696)
